Organism: Homo sapiens
Source: miEAA, GO Annotations indirect mature

microRNAs (818):
hsa-miR-6126, hsa-miR-103a-2-5p, hsa-miR-4274, hsa-miR-221-5p, hsa-miR-27b-3p, hsa-miR-1323, hsa-miR-6778-3p, hsa-miR-7977, hsa-miR-4262, hsa-miR-7155-5p, hsa-miR-7152-3p, hsa-miR-197-5p, hsa-miR-939-5p, hsa-miR-4717-3p, hsa-miR-340-5p, hsa-miR-27a-3p, hsa-let-7i-5p, hsa-miR-8081, hsa-miR-4487, hsa-miR-608, hsa-miR-920, hsa-miR-3135b, hsa-miR-204-5p, hsa-miR-17-3p, hsa-miR-1321,
hsa-miR-548e-3p, hsa-miR-498-5p, hsa-miR-218-5p, hsa-miR-548au-3p, hsa-miR-1265, hsa-miR-490-5p, hsa-miR-4659b-3p, hsa-miR-548a-3p, hsa-miR-921, hsa-miR-1249-5p, hsa-miR-146a-5p, hsa-miR-148b-3p, hsa-miR-3133, hsa-miR-519c-3p, hsa-miR-424-5p, hsa-miR-548g-3p, hsa-miR-130a-5p, hsa-miR-6832-5p, hsa-miR-3907, hsa-miR-4295, hsa-miR-6866-3p, hsa-miR-216a-5p, hsa-miR-6853-3p, hsa-miR-6736-5p, hsa-miR-1293,
hsa-miR-302c-3p, hsa-miR-34a-3p, hsa-miR-561-5p, hsa-miR-3976, hsa-miR-34a-5p, hsa-miR-128-3p, hsa-miR-591, hsa-miR-3922-3p, hsa-miR-217-5p, hsa-miR-4472, hsa-miR-6878-5p, hsa-miR-325, hsa-miR-3689b-3p, hsa-miR-378i, hsa-miR-376a-2-5p, hsa-miR-3666, hsa-miR-3942-5p, hsa-miR-1199-5p, hsa-miR-877-5p, hsa-miR-4257, hsa-miR-138-5p, hsa-miR-93-5p, hsa-miR-6083, hsa-let-7a-2-3p, hsa-miR-496,
hsa-miR-6840-3p, hsa-miR-4434, hsa-miR-18a-3p, hsa-miR-378e, hsa-miR-7845-5p, hsa-miR-6873-3p, hsa-miR-656-3p, hsa-miR-3154, hsa-miR-3925-5p, hsa-miR-6824-3p, hsa-miR-3686, hsa-miR-6785-5p, hsa-miR-6830-3p, hsa-miR-942-5p, hsa-miR-1303, hsa-miR-6821-3p, hsa-miR-302e, hsa-miR-6859-5p, hsa-miR-130b-3p, hsa-miR-4717-5p, hsa-miR-4533, hsa-miR-3652, hsa-miR-466, hsa-miR-378a-5p, hsa-miR-4500,
hsa-miR-25-3p, hsa-miR-15b-5p, hsa-miR-1468-3p, hsa-miR-627-3p, hsa-miR-4726-3p, hsa-miR-132-5p, hsa-miR-6763-5p, hsa-miR-6756-5p, hsa-miR-188-5p, hsa-miR-6732-5p, hsa-miR-6780a-5p, hsa-miR-130a-3p, hsa-miR-320a-3p, hsa-miR-3194-3p, hsa-miR-4795-3p, hsa-miR-4728-5p, hsa-miR-548ao-5p, hsa-miR-548at-5p, hsa-miR-520c-3p, hsa-miR-582-3p, hsa-miR-545-5p, hsa-miR-33a-5p, hsa-miR-654-3p, hsa-miR-582-5p, hsa-miR-449a,
hsa-miR-4739, hsa-miR-6165, hsa-miR-301b-3p, hsa-miR-6870-5p, hsa-miR-2467-5p, hsa-miR-16-5p, hsa-miR-6872-3p, hsa-miR-8076, hsa-miR-215-5p, hsa-miR-4763-3p, hsa-miR-4441, hsa-miR-646, hsa-miR-2278, hsa-miR-4661-3p, hsa-miR-6807-3p, hsa-miR-5703, hsa-miR-4468, hsa-miR-450a-1-3p, hsa-miR-4638-3p, hsa-miR-6807-5p, hsa-miR-4297, hsa-miR-1976, hsa-miR-8065, hsa-miR-5698, hsa-miR-5010-5p,
hsa-miR-7850-5p, hsa-miR-4530, hsa-miR-4789-3p, hsa-miR-581, hsa-miR-6756-3p, hsa-miR-205-5p, hsa-miR-6883-3p, hsa-miR-548ao-3p, hsa-miR-2114-3p, hsa-miR-6751-3p, hsa-miR-5589-3p, hsa-miR-1-3p, hsa-miR-27a-5p, hsa-miR-877-3p, hsa-miR-6806-5p, hsa-miR-548az-3p, hsa-miR-4731-5p, hsa-miR-637, hsa-miR-143-3p, hsa-miR-4662a-3p, hsa-miR-4726-5p, hsa-miR-100-3p, hsa-miR-4735-5p, hsa-miR-6853-5p, hsa-miR-599,
hsa-miR-6515-3p, hsa-miR-512-3p, hsa-miR-5591-5p, hsa-miR-4648, hsa-miR-3614-3p, hsa-miR-593-3p, hsa-miR-7111-5p, hsa-miR-452-5p, hsa-miR-409-3p, hsa-let-7b-5p, hsa-miR-22-3p, hsa-miR-676-5p, hsa-miR-5089-5p, hsa-miR-16-2-3p, hsa-miR-640, hsa-miR-200b-3p, hsa-miR-4753-5p, hsa-miR-484, hsa-miR-1294, hsa-miR-328-3p, hsa-miR-30c-2-3p, hsa-miR-499b-3p, hsa-miR-182-5p, hsa-miR-558, hsa-miR-518c-5p,
hsa-miR-543, hsa-miR-30a-5p, hsa-miR-3174, hsa-miR-125a-3p, hsa-miR-30b-5p, hsa-miR-5006-5p, hsa-miR-766-3p, hsa-miR-4483, hsa-miR-133a-5p, hsa-miR-6758-5p, hsa-miR-449b-3p, hsa-miR-3157-5p, hsa-miR-3188, hsa-miR-18a-5p, hsa-miR-4270, hsa-miR-4781-5p, hsa-miR-3132, hsa-miR-6752-5p, hsa-miR-592, hsa-miR-3194-5p, hsa-miR-7110-5p, hsa-miR-6805-3p, hsa-miR-381-3p, hsa-miR-5689, hsa-miR-4720-3p,
hsa-miR-4667-5p, hsa-miR-4525, hsa-miR-4514, hsa-miR-214-3p, hsa-miR-4478, hsa-miR-7-5p, hsa-miR-181b-5p, hsa-miR-367-3p, hsa-miR-3977, hsa-miR-4729, hsa-miR-5706, hsa-miR-451a, hsa-miR-4723-5p, hsa-miR-6842-5p, hsa-miR-4781-3p, hsa-miR-5186, hsa-miR-619-5p, hsa-miR-485-5p, hsa-miR-3134, hsa-miR-495-3p, hsa-miR-188-3p, hsa-miR-6504-3p, hsa-miR-4282, hsa-miR-4685-5p, hsa-let-7c-5p,
hsa-miR-4662b, hsa-miR-3152-5p, hsa-miR-1233-3p, hsa-miR-7153-5p, hsa-miR-3150a-3p, hsa-miR-33a-3p, hsa-miR-5582-3p, hsa-miR-8060, hsa-miR-493-5p, hsa-miR-1260b, hsa-miR-183-5p, hsa-miR-3916, hsa-miR-185-5p, hsa-miR-10a-5p, hsa-miR-195-3p, hsa-miR-374b-5p, hsa-miR-6838-5p, hsa-miR-21-5p, hsa-miR-6793-5p, hsa-miR-383-3p, hsa-miR-146b-5p, hsa-miR-1271-5p, hsa-miR-4643, hsa-miR-3140-3p, hsa-miR-6884-5p,
hsa-miR-3182, hsa-miR-377-5p, hsa-miR-6883-5p, hsa-miR-1228-3p, hsa-miR-6819-3p, hsa-miR-3175, hsa-miR-503-5p, hsa-miR-4317, hsa-miR-6848-3p, hsa-miR-6834-5p, hsa-miR-548m, hsa-miR-202-3p, hsa-miR-4480, hsa-miR-6749-3p, hsa-miR-30d-5p, hsa-miR-192-5p, hsa-miR-4504, hsa-miR-1224-3p, hsa-miR-1343-5p, hsa-miR-29a-3p, hsa-miR-500a-5p, hsa-miR-605-3p, hsa-miR-4691-5p, hsa-miR-765, hsa-miR-6733-3p,
hsa-miR-4689, hsa-miR-4524a-3p, hsa-miR-500a-3p, hsa-miR-1183, hsa-miR-4709-3p, hsa-miR-196a-5p, hsa-miR-199a-5p, hsa-miR-142-5p, hsa-miR-548av-3p, hsa-miR-3126-5p, hsa-miR-575, hsa-miR-149-5p, hsa-miR-433-3p, hsa-miR-3161, hsa-miR-6499-3p, hsa-miR-3935, hsa-miR-4789-5p, hsa-miR-3065-5p, hsa-miR-548c-3p, hsa-miR-3121-5p, hsa-miR-615-3p, hsa-miR-6844, hsa-miR-100-5p, hsa-miR-4784, hsa-miR-212-3p,
hsa-miR-1273h-5p, hsa-miR-4756-5p, hsa-miR-1262, hsa-miR-6797-5p, hsa-miR-580-5p, hsa-miR-499a-3p, hsa-miR-4786-3p, hsa-miR-502-5p, hsa-miR-30e-5p, hsa-miR-4269, hsa-miR-708-5p, hsa-miR-488-3p, hsa-miR-5692c, hsa-miR-7113-3p, hsa-miR-4465, hsa-miR-2355-5p, hsa-miR-1208, hsa-miR-105-5p, hsa-miR-8089, hsa-miR-3913-5p, hsa-miR-4742-5p, hsa-miR-516b-5p, hsa-miR-6799-3p, hsa-miR-423-5p, hsa-miR-1234-3p,
hsa-miR-199b-5p, hsa-miR-223-3p, hsa-miR-302b-3p, hsa-miR-6760-5p, hsa-miR-7113-5p, hsa-miR-4438, hsa-miR-2277-3p, hsa-miR-365b-3p, hsa-miR-6875-5p, hsa-miR-4477a, hsa-miR-99b-3p, hsa-miR-3606-5p, hsa-miR-23c, hsa-miR-3929, hsa-miR-6764-5p, hsa-miR-5700, hsa-miR-6843-3p, hsa-miR-378c, hsa-miR-1261, hsa-miR-324-5p, hsa-miR-6715b-5p, hsa-miR-6852-5p, hsa-miR-4256, hsa-let-7e-5p, hsa-miR-455-3p,
hsa-miR-208b-5p, hsa-miR-6720-5p, hsa-miR-4722-5p, hsa-miR-520b-3p, hsa-miR-6513-5p, hsa-miR-216a-3p, hsa-miR-422a, hsa-miR-6818-3p, hsa-miR-1207-5p, hsa-miR-8084, hsa-miR-362-3p, hsa-miR-501-5p, hsa-miR-625-3p, hsa-miR-520d-3p, hsa-miR-6858-3p, hsa-miR-5692b, hsa-miR-20b-5p, hsa-miR-519a-3p, hsa-miR-4652-5p, hsa-miR-922, hsa-miR-6895-3p, hsa-miR-5000-3p, hsa-miR-510-3p, hsa-miR-3202, hsa-miR-5190,
hsa-miR-5589-5p, hsa-miR-363-3p, hsa-miR-4797-5p, hsa-miR-3173-5p, hsa-miR-425-5p, hsa-miR-1914-3p, hsa-miR-8080, hsa-miR-26b-5p, hsa-miR-744-5p, hsa-miR-23a-3p, hsa-miR-145-5p, hsa-miR-6851-3p, hsa-miR-190a-3p, hsa-miR-4635, hsa-miR-4475, hsa-miR-8079, hsa-miR-374a-5p, hsa-miR-1202, hsa-miR-3667-5p, hsa-miR-6864-3p, hsa-miR-5011-5p, hsa-miR-508-5p, hsa-miR-4778-3p, hsa-miR-4795-5p, hsa-miR-126-3p,
hsa-miR-125a-5p, hsa-miR-3144-5p, hsa-miR-151b, hsa-miR-149-3p, hsa-miR-603, hsa-miR-6503-3p, hsa-miR-624-3p, hsa-miR-3185, hsa-miR-7847-3p, hsa-miR-125b-5p, hsa-miR-3162-3p, hsa-miR-135b-3p, hsa-miR-5585-5p, hsa-miR-8070, hsa-miR-206, hsa-miR-192-3p, hsa-miR-126-5p, hsa-miR-6512-3p, hsa-miR-20a-5p, hsa-miR-642b-5p, hsa-miR-1245a, hsa-miR-4447, hsa-miR-7162-5p, hsa-miR-4793-3p, hsa-miR-504-5p,
hsa-miR-7515, hsa-miR-4694-3p, hsa-miR-6880-5p, hsa-miR-24-3p, hsa-miR-4668-3p, hsa-miR-6878-3p, hsa-miR-199a-3p, hsa-miR-4692, hsa-miR-423-3p, hsa-miR-3191-3p, hsa-miR-29c-3p, hsa-miR-3944-5p, hsa-miR-4490, hsa-miR-4750-3p, hsa-let-7d-5p, hsa-miR-3674, hsa-miR-4798-3p, hsa-miR-6810-5p, hsa-miR-195-5p, hsa-miR-106b-3p, hsa-miR-30b-3p, hsa-miR-29b-3p, hsa-miR-6856-5p, hsa-miR-3150b-3p, hsa-miR-378b,
hsa-miR-6892-3p, hsa-miR-6798-5p, hsa-miR-203a-3p, hsa-miR-6769b-5p, hsa-miR-7852-3p, hsa-miR-6752-3p, hsa-miR-570-3p, hsa-miR-4474-5p, hsa-miR-4651, hsa-miR-196b-5p, hsa-miR-6769a-5p, hsa-miR-4316, hsa-miR-6748-5p, hsa-miR-3667-3p, hsa-miR-6721-5p, hsa-miR-7107-5p, hsa-miR-7110-3p, hsa-miR-372-5p, hsa-miR-208a-5p, hsa-miR-532-3p, hsa-miR-6847-5p, hsa-miR-520e-3p, hsa-miR-378a-3p, hsa-miR-382-5p, hsa-miR-5579-5p,
hsa-miR-124-3p, hsa-miR-4716-3p, hsa-miR-548ax, hsa-miR-642a-5p, hsa-miR-330-5p, hsa-miR-9500, hsa-miR-155-3p, hsa-miR-625-5p, hsa-miR-513a-3p, hsa-miR-4511, hsa-miR-4676-5p, hsa-miR-101-3p, hsa-miR-520g-3p, hsa-miR-4756-3p, hsa-miR-3148, hsa-miR-142-3p, hsa-miR-346, hsa-miR-6790-3p, hsa-miR-153-3p, hsa-miR-483-3p, hsa-miR-4698, hsa-miR-3529-3p, hsa-miR-378f, hsa-miR-184, hsa-miR-4793-5p,
hsa-miR-6776-5p, hsa-miR-6788-5p, hsa-miR-6742-3p, hsa-miR-4469, hsa-miR-4665-5p, hsa-miR-4796-3p, hsa-miR-19a-3p, hsa-miR-494-3p, hsa-miR-196b-3p, hsa-miR-6134, hsa-miR-338-3p, hsa-miR-4493, hsa-miR-4768-5p, hsa-miR-181c-5p, hsa-miR-4516, hsa-miR-8073, hsa-miR-3122, hsa-miR-4298, hsa-miR-3688-3p, hsa-miR-6794-5p, hsa-miR-5704, hsa-miR-4300, hsa-miR-548ah-5p, hsa-miR-181a-5p, hsa-miR-6775-3p,
hsa-miR-6795-5p, hsa-miR-513a-5p, hsa-miR-1277-5p, hsa-miR-527, hsa-miR-98-5p, hsa-miR-99a-5p, hsa-miR-3941, hsa-miR-3975, hsa-miR-4703-5p, hsa-miR-548o-3p, hsa-miR-1295b-3p, hsa-miR-518a-5p, hsa-miR-6734-5p, hsa-miR-6513-3p, hsa-miR-526b-3p, hsa-miR-497-5p, hsa-let-7a-5p, hsa-miR-6851-5p, hsa-miR-513c-3p, hsa-miR-6766-5p, hsa-miR-1304-5p, hsa-miR-4308, hsa-miR-3689d, hsa-miR-3074-5p, hsa-miR-4745-5p,
hsa-miR-6740-3p, hsa-miR-3972, hsa-miR-6508-3p, hsa-miR-6829-3p, hsa-miR-6726-5p, hsa-miR-369-3p, hsa-miR-302a-3p, hsa-miR-5003-3p, hsa-miR-4760-5p, hsa-miR-378h, hsa-miR-1251-3p, hsa-miR-605-5p, hsa-miR-301a-3p, hsa-miR-6836-3p, hsa-miR-3125, hsa-miR-4647, hsa-miR-375-3p, hsa-miR-376a-5p, hsa-miR-4436a, hsa-miR-4764-5p, hsa-miR-4284, hsa-miR-15a-5p, hsa-miR-1299, hsa-miR-653-5p, hsa-miR-130b-5p,
hsa-miR-3606-3p, hsa-miR-6887-5p, hsa-miR-30d-3p, hsa-miR-6764-3p, hsa-miR-365a-3p, hsa-miR-2681-3p, hsa-miR-6868-3p, hsa-miR-4803, hsa-miR-3689a-3p, hsa-miR-6833-3p, hsa-miR-542-3p, hsa-miR-2276-5p, hsa-miR-7154-5p, hsa-miR-7106-5p, hsa-miR-6877-3p, hsa-miR-4704-3p, hsa-let-7g-5p, hsa-miR-652-3p, hsa-miR-6888-5p, hsa-miR-3184-5p, hsa-miR-6073, hsa-miR-92a-3p, hsa-miR-1302, hsa-miR-4458, hsa-miR-520a-3p,
hsa-miR-505-5p, hsa-miR-519d-3p, hsa-miR-6893-3p, hsa-miR-3923, hsa-miR-7159-3p, hsa-miR-324-3p, hsa-miR-15a-3p, hsa-miR-887-5p, hsa-miR-1915-3p, hsa-miR-4775, hsa-miR-151a-5p, hsa-miR-5583-3p, hsa-miR-1226-5p, hsa-miR-181d-5p, hsa-miR-10b-5p, hsa-miR-6516-5p, hsa-miR-193b-3p, hsa-miR-766-5p, hsa-miR-6511b-5p, hsa-miR-6832-3p, hsa-miR-3123, hsa-miR-6799-5p, hsa-miR-584-5p, hsa-miR-8061, hsa-miR-326,
hsa-miR-569, hsa-miR-548f-3p, hsa-miR-34c-5p, hsa-miR-6507-5p, hsa-miR-106b-5p, hsa-miR-30a-3p, hsa-miR-132-3p, hsa-miR-6811-5p, hsa-miR-6738-5p, hsa-miR-6086, hsa-miR-4778-5p, hsa-miR-3609, hsa-miR-6875-3p, hsa-miR-363-5p, hsa-miR-6734-3p, hsa-miR-6079, hsa-miR-3191-5p, hsa-miR-6744-3p, hsa-miR-1275, hsa-miR-548an, hsa-miR-6760-3p, hsa-miR-145-3p, hsa-miR-6506-5p, hsa-miR-1229-5p, hsa-miR-144-3p,
hsa-miR-665, hsa-miR-671-5p, hsa-miR-4753-3p, hsa-miR-335-3p, hsa-miR-186-5p, hsa-miR-3672, hsa-miR-8485, hsa-miR-586, hsa-miR-548ar-3p, hsa-miR-6745, hsa-miR-4757-3p, hsa-miR-93-3p, hsa-miR-450b-5p, hsa-miR-421, hsa-miR-548aw, hsa-miR-6765-5p, hsa-miR-96-5p, hsa-miR-4640-5p, hsa-miR-7703, hsa-miR-30c-1-3p, hsa-miR-486-5p, hsa-miR-1225-3p, hsa-miR-106a-5p, hsa-miR-7154-3p, hsa-miR-372-3p,
hsa-miR-873-3p, hsa-miR-935, hsa-miR-5691, hsa-miR-4776-3p, hsa-miR-429, hsa-miR-4534, hsa-miR-4430, hsa-miR-378d, hsa-miR-511-5p, hsa-miR-6894-5p, hsa-miR-7151-3p, hsa-miR-3919, hsa-miR-1236-3p, hsa-miR-505-3p, hsa-miR-4711-3p, hsa-miR-942-3p, hsa-miR-8068, hsa-miR-9-5p, hsa-miR-92a-2-5p, hsa-miR-371a-5p, hsa-miR-4531, hsa-miR-6825-5p, hsa-miR-6791-5p, hsa-miR-6866-5p, hsa-miR-370-3p,
hsa-miR-3681-3p, hsa-miR-4700-5p, hsa-miR-6770-5p, hsa-miR-127-3p, hsa-miR-26a-5p, hsa-miR-4742-3p, hsa-miR-6779-5p, hsa-miR-1266-3p, hsa-miR-23b-3p, hsa-miR-8085, hsa-miR-449b-5p, hsa-miR-5093, hsa-miR-3689c, hsa-miR-382-3p, hsa-miR-590-3p, hsa-miR-3692-5p, hsa-miR-891a-5p, hsa-miR-6817-3p, hsa-let-7g-3p, hsa-miR-5581-5p, hsa-miR-6809-3p, hsa-miR-133b, hsa-miR-221-3p, hsa-miR-454-5p, hsa-miR-516b-3p,
hsa-let-7f-5p, hsa-miR-4757-5p, hsa-miR-335-5p, hsa-miR-186-3p, hsa-miR-6131, hsa-miR-194-3p, hsa-miR-6849-3p, hsa-miR-6837-5p, hsa-miR-548u, hsa-miR-6793-3p, hsa-miR-5197-3p, hsa-miR-151a-3p, hsa-miR-141-3p, hsa-miR-4663, hsa-miR-302d-3p, hsa-miR-4672, hsa-miR-3160-3p, hsa-miR-6792-3p, hsa-miR-5194, hsa-miR-3922-5p, hsa-miR-373-3p, hsa-miR-454-3p, hsa-miR-20a-3p, hsa-miR-6791-3p, hsa-miR-191-5p,
hsa-miR-7151-5p, hsa-miR-155-5p, hsa-miR-6077, hsa-miR-329-3p, hsa-miR-17-5p, hsa-miR-4782-5p, hsa-miR-224-5p, hsa-miR-30e-3p, hsa-let-7c-3p, hsa-miR-331-3p, hsa-miR-6731-5p, hsa-miR-148a-3p, hsa-miR-1291, hsa-miR-1297, hsa-miR-4426, hsa-miR-4701-3p, hsa-miR-516a-3p, hsa-miR-3176, hsa-miR-519b-3p, hsa-miR-4481, hsa-miR-5010-3p, hsa-miR-92b-3p, hsa-miR-4659a-3p, hsa-miR-193b-5p, hsa-miR-200a-3p,
hsa-miR-185-3p, hsa-miR-200c-3p, hsa-miR-4677-3p, hsa-miR-5581-3p, hsa-miR-3910, hsa-miR-8063, hsa-miR-8082, hsa-miR-506-3p, hsa-miR-32-5p, hsa-miR-30c-5p, hsa-miR-4768-3p, hsa-miR-150-5p, hsa-miR-7161-5p, hsa-miR-4709-5p, hsa-miR-495-5p, hsa-miR-6754-5p, hsa-miR-520h, hsa-miR-4292

microRNA set: cellular response to tumor necrosis factor (GO:0071356)
